Organism: Homo sapiens
Source: Harmonizome dataset PFOCR Pathway Figure Associations 2024
Set type: pathway
Association: protein-pathway associations extracted from figures in published literature
Measurement: association by literature curation

Genes (9):
- DHFR (dihydrofolate reductase)
- MTHFR (methylenetetrahydrofolate reductase)
- SLC19A1 (solute carrier family 19 member 1)
- FH (fumarate hydratase)
- TYMS (thymidylate synthetase)
- ATIC (5-aminoimidazole-4-carboxamide ribonucleotide formyltransferase/IMP cyclohydrolase)
- ABCG2 (ATP binding cassette subfamily G member 2 (JR blood group))
- FPGS (folylpolyglutamate synthase)
- GGH (gamma-glutamyl hydrolase)

Gene list: PMC2680291__F1
Illustration of some of the key enzymes involved in the metabolism of methotrexate (MTX) (Pathway Figure Optical Character Recognition, )
Study: PMC2680291
Link: https://pfocr.wikipathways.org/figures/PMC2680291__F1.html
